# HOXA9 (homeobox A9)

Organism: Homo sapiens
Source: ChEA3, Enrichr query co-occurrence library
Content: the 300 genes that most often appear with the factor in gene lists submitted for enrichment analysis

Co-occurring genes (297):
HOXA10, HOXA7, HOXA5, HOXA3, HOXA11, FOS, HOXA2, EGR1, KLF4, MEIS1, JUN, CDKN1A, NCOA3, HOXA4, SOX4, MYC, HOXC6, DDR2, HOXA6, HOXC9, BHLHE40, COL1A1, CCND2, HOXA13, NR2F2,
PXDN, GATA3, TINAGL1, AURKB, HOXC10, CCND1, FOXC1, HOXB6, HOXC8, RUNX1, HOXB5, HOXB3, MEIS2, HMGA2, DLEC1, ATF3, HOXD10, CDK6, OSER1, PPARG, CCN1, LEF1, HOXA1, CXCL12, HOXB7,
CEBPA, DUSP12, NFIB, IGFBP3, MECOM, ETS1, HOXC4, HOXB8, MEF2C, HOXD8, FN1, PTGS2, THBS1, TGFBI, EBF1, GATA2, HOXB9, PITX1, PTP4A3, EGFR, HOXB4, HOOK2, SOX9, MMP9, PRDM1,
HOXB2, BCL2, RUNX2, TXNIP, SOCS2, ANXA1, CDKN2A, CXXC1, COL1A2, ADM, EFNA2, DUSP6, TCF7L2, PDGFRA, CCN2, SGK1, MMP2, STAT1, IGFBP5, HOXD9, ID2, CYP1B1, FOSL2, MYB, ID1,
MAFB, MSX1, CD44, VSIG2, COL3A1, CXCL10, ZBTB16, SMAD7, COL4A1, CAV1, FOXA1, PLPPR3, COL5A1, NR2F1, MLF2, IGF1R, NPRL3, IGFBP4, HHAT, GATA6, IRF1, SMAD3, VDR, NFIA, ZEB2,
EMP1, MAF, ADAMTS1, TNC, TBX3, FGFR1, TWIST1, HOXD11, PITX2, CEBPD, CDKN1C, IRF8, CCL2, FOXO1, PROM1, WT1, ID3, ESR1, EGR2, BMP4, SERPINB8, NFIX, CXCR4, BTG2, VIM,
EPAS1, SIX1, IGFBP7, SPARC, BCL6, TGFBR3, COL4A2, WNT5A, ITM2C, PRRX1, VEGFA, PKN1, LRIG1, NOTCH1, CEBPB, COL2A1, TFAP2A, IGF2, KLF6, CA2, ABCB1, KRT18, GATD3, SOX2, MME,
MRTFA, KIT, NDRG1, TIMP3, TGM2, ALDH1A3, GDF15, CDH11, SNAI2, LHX2, CPA4, ANGPT1, JUNB, COL5A2, IGF1, SERPINE2, EBF3, CDH2, FZR1, CSTB, HOXD3, SHOX2, BCL11A, AHNAK, LOXL2,
ZEB1, ACTA2, BMP2, PLAGL1, SOCS3, HOXD13, PRDM16, PTGER4, POSTN, CNTN1, CAVIN1, PAX3, ZFHX3, COL12A1, DAB2, SERPINE1, FOSB, PDGFRB, TGFB2, CXCL2, CREB5, FLI1, GJA1, VCAN, JAG1,
ABCA1, FOXD1, FOSL1, SLIT2, ZFP36, FOXO3, CELSR1, MYLK, NUPR1, POLR2D, FZD9, MEST, DCN, DNPEP, RHOB, GAS1, HOOK1, DDIT4, KLF5, SATB1, HHEX, ADAM12, BASP1, LIFR, CTDSP2,
IRS1, NFKB1, ALDH1A1, RGS2, PRNP, ICAM1, NR4A1, TBX15, PCDHB16, RARB, PRXL2A, ERRFI1, SELENOP, BACH2, FADS1, HMGA1, IRS2, SFRP1, GSN, HLX, PAX6, H19, RSPO3, ARID5B, BDNF,
LOX, CD34, FST, NR4A2, IL6, POLR1G, SMIM29, TNFAIP3, MYCN, ZFP36L1, LMNA, PGF, PFKFB3, ETV4, PBX1, CDKN2C, ID4, CHEK2, PTN, DPYSL2, HOXD4, DPP4
